BIOCARTA_CELL2CELL_PATHWAY
Homo sapiens, MSigDB 2026.2.Hs, BioCarta pathways

Cell to Cell Adhesion Signaling. Interactions between cells responsible for cell to cell adhesion also can communicate signals into the cellular interior, often involving interactions with cytoskeletal elements to produce changes in cell motility, migration, proliferation and shape. The cadherins are cell surface adhesion molecules that help form tight junctions between cells such as formation of epithelial cell layers. E-cadherin inactivation has been implicated in cancer development. In addition to mediating adhesion with other cells, cadherins transduce signals into cells through interactions with the catenins. Catenins probably affect actin cytoskeletal function through interactions with proteins like actinin and vinculin. Catenins also probably trigger changes in cell shape and motility with signals through the Rho small GTPases. Another important cell adhesion molecule is CD-31, or PECAM-1, involved in the formation of junctions between endothelial cells, cell migration, migration of lymphocytes, and regulation of lymphocyte activation. Src phosphorylates PECAM-1 on tyrosine residues causing SHP-2 association with PECAM-1. Paxillin acts as an adaptor protein between proteins involved in adhesion signaling like FAK and src and cytoskeletal elements. In addition to signals created by adhesion molecules to alter cellular responses, other signaling pathways can alter adhesion through components of the focal adhesion complex.

Members (12):
ACTN1 ACTN2 ACTN3 BCAR1 CSK CTNNA1 CTNNA2 CTNNA3 CTNNB1 LRRTM2 PECAM1 VCL
